microRNA set: cell differentiation involved in kidney development (GO:0061005)
Species: Mus musculus
Database: miEAA, GO Annotations indirect mature

microRNAs (8):
mmu-miR-687 mmu-miR-1264-3p mmu-miR-758-3p mmu-miR-9-5p mmu-miR-3963 mmu-miR-190a-5p mmu-miR-425-5p mmu-miR-181a-5p
